GTEx Thyroid 20-29 vs 40-49
Homo sapiens, Harmonizome dataset GTEx Tissue-Specific Aging Signatures

aging signature described by "GTEx [Tissue] [Background Age] vs [Sample Age]" (Genotype Tissue Expression)

Set type: tissue sample
Association: gene-tissue sample associations by differential expression of gene across tissue samples
Measurement: gene expression by RNA-seq

Increased expression (2):
PTCHD4, EYA4
